HOXB13 (homeobox B13)
Homo sapiens, ChEA3 tissue library, retina

Content: genes co-expressed with the factor in samples of this tissue

Co-expressed genes (300):
ZNF556, CYP2B6, CYP4A11, CDH26, C5AR2, DIPK2B, CA5A, OR7E94P, IDO2, CHP2, SPINK9, FCGR2B, MIA2, RCSD1, CTB-159G17.3, CEACAM22P, NIBAN3, TLR10, TG, SPN, MAS1, RP11-814E24.1, IYD, NOS1, AC008132.13,
MORN3, MTCO3P17, ASB18, RP11-153I24.5, SNTN, C1orf87, RP11-266I3.1, MTND6P14, GYG2P1, AC008072.1, CSF2RA, USHBP1, ASB4, NOS2P3, REDIC1, LILRA1, SACK1F, OPRM1, RP11-286N22.8, CLEC17A, OR7D2, FCRL3, SPATA2P1, PRND, EFCAB12,
LINC00680, ALOX12P2, SKINT1L, AC007875.2, KLHL6, NLRP8, PATE2, INSL4, KCNMB1, OR4A14P, KRT26, SIGLEC8, PRDM7, SLC19A4P, AC073065.3, ZNF774, PNLIPRP1, FAM153CP, MROH7, ACOXL, IQCF3, ADGRF1, IL12RB1, MTND5P27, MTND5P9,
TSLIG3C, ABO, ALG14, MUC12, C1QTNF9, ZNF233, BORCS8, TMEM213, KLK3, FBXO24, RP11-9J18.1, LILRB4, WHAMMP3, ATP1A4, RP13-726E6.2, HYKK, KLKP1, GUCY1B2, TCF23, GABRP, KIR3DX1, HTR3B, PIWIL3, RP11-421K23.1, WHAMMP2,
TCAF2, RDH16, ADAMTS4, ZNF19, GPR141, SFTPB, SULT1C5P, LPAL2, GP2, RP11-307A17.2, RP11-382D8.5, SLC25A45, PLA2G7, PPP5D1P, RP11-128B16.5, LHFPL5, ANXA13, FGD2, KCNV1, KMO, POTED, HRG, RHOH, ACSM2A, CTD-2311M21.2,
PCSK5, CASP10, CSN2, APELA, SHISAL2A, NANOG, TBC1D8B, MTND2P12, ADGRD2, KIR2DL3, CATSPERB, SNX20, FOXL2NB, LY6G6E, TMEM236, ASTN2, CYP4F12, PPIAL4G, BRDT, TESPA1, OR2A9P, CPHL1P, RBMY2FP, HERC2P4, RP11-566K19.12,
HTN3, TTC34, SEL1L2, CCDC30, ADRB3, GOLGA2P11, SLC11A1, IGFN1, EPPIN, FCAR, PGBD4, TMEM45A, AP002962.1, RP11-749H20.3, PYHIN1, MTND5P35, MTND5P24, LRRC74B, DNAH3, NXNL2, SMIM31, MUC17, RP5-1000K24.2, CAPS, SLC2A5,
TMC3, CHST6, HHLA1, AL356289.1, MTCYBP5, CFAP107, PLEKHS1, C13orf42, CYP4F3, VWA7, TPRXL, B3GALT5, FCRL2, C8orf34, AL138479.3, MTND5P13, AC156455.2, RP11-247I13.6, KIAA2012, TMEM154, KCTD19, SLC22A2, MTATP6P20, GLB1L3, EFCAB3,
ABCA9, LINC02898, ADGRF2P, C3P1, OR6K2, NECTIN4-AS1, NPB, AADACL3, HTN1, NOX5, MTND2P18, GSDMA, AGXT, TNFRSF9, TMEM78, VWA3B, RP11-846F4.6, INO80C, RP11-402K9.1, NAALADL2, MS4A10, AC079753.4, BLOC1S6, CTC-281F24.3, MIPOL1,
NPAP1, DPPA4, SLC18A1, PLA2G2C, CNR2, ATAD3C, AC004076.7, TRPM6, AC004980.9, HTRA4, TRIM53AP, USP18, GRAMD4P3, PCDHB1, RP11-167N24.3, ACSM5P1, SLC35E3, FAM181B, CCDC125, TCEANC2, CFAP251, POTEC, CYP4F11, ANKRD26P1, TAC4,
SLC22A9, ARHGAP15, OR1E2, RPL39P28, CHIAP2, CYP46A1, TPM3P9, P2RX7, VWA5B1, NME7, SLC27A5, SCIN, C12orf76, OPN5, AC136289.1, ZKSCAN3, CHST12, GABPB2, BLK, ATXN3, OLA1P2, FRK, ANKLE1, MS4A2, PRAM1,
ATP10B, IGFL2, SULT2A1, ANGPT4, SLFN12L, ARHGAP28, RP11-249L12.1, FBXO15, TMEM182, NOTO, PATE4, RP4-771M4.2, MTND5P32, TRPM8, CYP4F8, COL28A1, RP11-536C10.3, F2RL3, SCIMP, CACNB4, CYB5R5, FAM120C, SCML4, BTNL9, OR4A18P
